Organism: Homo sapiens
Source: Enrichr library PheWeb 2019
Set type: genes mapped to variants associated with a trait
Resource: http://pheweb.sph.umich.edu/

Genes (45):
- AGAP1 (ArfGAP with GTPase domain, ankyrin repeat and PH domain 1)
- APOA5 (apolipoprotein A5)
- APOB (apolipoprotein B)
- APOC1 (apolipoprotein C1)
- APOE (apolipoprotein E)
- AR (androgen receptor)
- BTNL2 (butyrophilin like 2)
- BUD13 (BUD13 spliceosome associated protein)
- C10orf67 (chromosome 10 open reading frame 67)
- C16orf95 (chromosome 16 open reading frame 95)
- CDC42EP3 (CDC42 effector protein 3)
- CELSR2 (cadherin EGF LAG seven-pass G-type receptor 2)
- CTD-2054N24.2
- DACT1 (dishevelled binding antagonist of beta catenin 1)
- DNAH7 (dynein axonemal heavy chain 7)
- DYRK2 (dual specificity tyrosine phosphorylation regulated kinase 2)
- EMCN (endomucin)
- FHIT (fragile histidine triad diadenosine triphosphatase)
- GSC (goosecoid homeobox)
- HLA-DQA1 (major histocompatibility complex, class II, DQ alpha 1)
- HLA-DQA2 (major histocompatibility complex, class II, DQ alpha 2)
- HLA-DQB1 (major histocompatibility complex, class II, DQ beta 1)
- HLA-DRA (major histocompatibility complex, class II, DR alpha)
- HLA-DRB1 (major histocompatibility complex, class II, DR beta 1)
- HNMT (histamine N-methyltransferase)
- IL7 (interleukin 7)
- LRATD2 (LRAT domain containing 2)
- MCCC2 (methylcrotonyl-CoA carboxylase subunit 2)
- NECTIN2 (nectin cell adhesion molecule 2)
- NUP210 (nucleoporin 210)
- PBX1 (PBX homeobox 1)
- PSRC1 (proline and serine rich coiled-coil 1)
- PTTG1IP (PTTG1 interacting protein)
- RAB20 (RAB20, member RAS oncogene family)
- RAB6A (RAB6A, member RAS oncogene family)
- RGS18 (regulator of G protein signaling 18)
- SLC7A11 (solute carrier family 7 member 11)
- SPATA8 (spermatogenesis associated 8)
- SV2B (synaptic vesicle glycoprotein 2B)
- TDRD15 (tudor domain containing 15)
- TOMM40 (translocase of outer mitochondrial membrane 40)
- TRIB1 (tribbles pseudokinase 1)
- TTC6 (tetratricopeptide repeat domain 6)
- ZNF865 (zinc finger protein 865)
- ZPR1 (ZPR1 zinc finger)

Gene set: Disorders of lipoid metabolism
